Organism: Rattus norvegicus
Source: Gene Ontology annotations
Aspect: biological process
Evidence codes: IEA electronic annotation; ISO sequence orthology

Genes annotated directly (2):
- Birc2 (baculoviral IAP repeat-containing 2): involved in, IEA
- Nop53 (NOP53 ribosome biogenesis factor): involved in, IEA; ISO

Further genes annotated to more specific terms (23):
Ankrd17, C1qbp, Ddx60, Dhx35, Dhx58, Gpatch3, Hdac6, Nlrx1, Nploc4, Oasl, Pum1, Pum2, Rnf125, Sec14l1, Trim15, Ufd1, Usp15, Usp17l8, Usp17la, Usp17la2, Usp17lh, Zc3hav1, Zcchc3

GO term: regulation of RIG-I signaling pathway
Any process that modulates the frequency, rate or extent of the RIG-I signaling pathway.
Identifier: GO:0039535
Synonyms: regulation of DDX58 signaling pathway; regulation of retinoic acid inducible gene I signaling pathway; regulation of RIG-I signalling pathway
Parent terms: is a regulation of cytoplasmic pattern recognition receptor signaling pathway
Regulates: regulates RIG-I signaling pathway
Child terms with annotated genes: negative regulation of RIG-I signaling pathway (8); positive regulation of RIG-I signaling pathway (16)
